ZNF565 (zinc finger protein 565)
Homo sapiens, ChEA3 tissue library, cervix

Content: genes co-expressed with the factor in samples of this tissue

Co-expressed genes (300):
ELL3, EEF1A1P24, RPL23AP3, AC006461.2, ARMC2, PMCHL1, SC22CB-1E7.1, IGHVII-28-2, FLT3, RP11-155G14.5, FRG1BP, MGAT4EP, ATP23, FGF9, CLEC6A, KCNE1, ZBTB49, ZNF823, RP11-10D7.5, VRK2, RP11-617J18.1, ANKRD20A4P, RPSAP9, SNRPGP15, RP11-407P2.1,
AC009487.6, SPAST, USP29, AKAP7, ZNF887P, RHCE, ZNF799, AC113404.1, CTD-2561J22.2, RDH14, CTD-3092A11.3, CCT8P1, RP11-134F2.8, YBX1P10, NOAZFP, HMGB3P4, PPP1R36, RP11-170M17.2, RP11-178C3.1, USP26, GRIK1, RP11-927P21.5, HSP90AB3P, HNRNPKP4, UPRT,
AC022182.2, BTF3L4P2, TIGAR, MARCHF3, RBM17, MTERF3, C19orf84, GKN2, RPL17P20, ZNF354A, TOP3BP1, RPS27P14, HMGB1P37, AC073465.3, DSTNP2, RP11-81H14.3, RPL5P25, RP11-445N18.3, ENO1P1, EEF1A1P31, MYL6P3, AC004938.5, KRT8P44, LAMTOR3P2, AC138645.1,
CBX1P1, GS1-309P15.4, NBPF17P, PDCL2, MYL12BP2, C8orf89, FABP5P1, RP13-235E23.1, SYT6, RP11-763B22.11, RP11-14K2.1, RP3-369A17.6, RP11-58K22.2, FCER2, RPL10P14, TRGV6, MOGAT1, RPS15AP3, RPL17P49, UBBP3, PPIAP16, RPL23AP93, LRRC74A, UBE2D3P2, LRTM3,
NIPA2P4, SLC25A52, APOOP5, RPL12P35, UGT2B11, DSC1, MTRF1, TAL2, RPL23AP25, NDUFA5P2, RPL12P15, AC098824.6, BTF3P7, CUL1, CHCHD2P6, RPL23AP96, RPL31P12, ABITRAM, IGLC7, TRAPPC6A, ZDHHC19, RP11-637O19.3, HNRNPA1P13, RPL23AP95, PRAMEF1,
HMG20A, RPL7P37, RPL31P49, RPS27P15, HNRNPA3P14, RP11-456P18.2, NME8, RP11-67P15.1, MPO, APOC4, RP1-281H8.3, RP11-356M20.2, RP11-364P2.2, RP11-77P16.1, SSX1, AL137860.1, RP11-640N20.8, RP11-344H11.5, RPL12P43, HSPA8P18, EIF4EP1, RP11-115L11.1, RP11-504P24.5, MTND1P5, RP11-451M19.2,
XXBAC-BPG637J10.3, VEZF1P1, ARL6IP1P2, RP11-566F5.1, ELAVL4, RP11-182N22.7, FABP5P12, RP11-57K17.1, RP11-70F11.2, MTCO1P4, RP11-802O23.4, RBMXL1, ENPP3, RP11-402J6.3, RPL9P2, RPL5P33, RP11-541M12.3, RP4-796I17.5, FTLP1, CCL13, ANKRD66, PET117, AC017078.1, RP13-444K19.1, RPL23P4,
RP3-342P20.2, LRRC23, CCDC112, TYR, NANP, MTRES1, ANOS2P, RP11-1070B7.1, NPM1P48, DAO, HMGN3, KCNK17, SDHAF1, BMI1, PTPRCAP, PPIAP32, CCDC121, TSHR, TLCD4-RWDD3, USP51, AP000580.1, VN1R81P, CTC-329H14.1, GGTA1P, VAMP4,
CTD-2186M15.1, YWHAZP6, SNX31, RPL12P12, RPS24, ACRV1, COX6B1P4, RPL7P18, CH507-9B2.9, AC009414.1, HOXD8, EGR4, ERICH5, SPRYD7, REC114, FUBP1, ARL6IP1P1, TMEM150B, HSPD1P6, ATG5, RWDD3, ZBTB1, LIN7B, ZNF763, RP11-178C3.6,
AC079922.2, PPWD1, AC133965.1, RPL5P7, FRG1FP, TMEM187, MAP1LC3C, C20orf202, FAM174A, SLC38A11, DNAJC27, AKIRIN1, RPL18AP3, RPL7P52, RPS3AP29, RCAN1, RP11-8H2.1, PGBD1, OXSM, DRC12, RPS27P23, PDCD5, SLC35D2, PSMA1, ING2,
NPM1P50, PABIR1, NCK1, RPS3AP39, ZNF616, RP11-428G5.7, HNRNPDL, FCF1P2, C1orf53, TMX2P1, CLINT1, ZNF449, AC112229.1, RPS15AP16, EIF4A1P4, PHF7, MSANTD4, RP11-423E7.1, ZNF736, DNAJC25, ERCC8, SMIM11, XCR1, MFSD8, RP11-2J18.1,
CTD-3199J23.6, CTD-2184D3.1, RP3-477M7.5, ALKBH3, TMEM126B, MAGOH2P, RP1-99E18.2, ZNF682, HNRNPA1P6, JRKL, NARS1, PRELID3B, RPL21P104, UBTD2, CLLU1-AS1, MUCL1, RP11-500M8.6, BRD7, BABAM2, AL356053.1, ADA, RAB6C, NKAPL, CYB5D1, AC107982.4
